regulation of dopamine metabolic process
Drosophila melanogaster, Gene Ontology annotations

Any process that modulates the frequency, rate or extent of the chemical reactions and pathways involving dopamine.

Identifier: GO:0042053
Synonyms: regulation of dopamine metabolism
Parent terms: is a regulation of catecholamine metabolic process
Regulates: regulates dopamine metabolic process
Child terms with annotated genes: negative regulation of dopamine metabolic process (1)
Aspect: biological process
Evidence codes: IMP mutant phenotype

Genes annotated directly (1):
- Torsin (torsin): involved in, IMP PMID:22022556

Further genes annotated to more specific terms (1):
Dysb
